Organism: Canis lupus familiaris
Source: Gene Ontology annotations
Aspect: biological process
Further genes annotated only to more specific terms: 326
Evidence codes: IBA biological aspect of ancestor; IEA electronic annotation

Genes annotated directly (4):
- WNK4 (WNK lysine deficient protein kinase 4): involved in, IBA; IEA
- WNK1 (WNK lysine deficient protein kinase 1): involved in, IBA
- WNK2 (WNK lysine deficient protein kinase 2): involved in, IBA
- SLC4A11 (solute carrier family 4 member 11): involved in, IBA; IEA

Genes annotated directly: involved in, IEA (10):
- SLC4A4 (solute carrier family 4 member 4)
- SLC4A8 (solute carrier family 4 member 8)
- SLC4A7 (solute carrier family 4 member 7)
- SLC4A2 (solute carrier family 4 member 2)
- SLC4A1 (solute carrier family 4 member 1)
- SLC4A3 (solute carrier family 4 member 3)
- KLHL3 (kelch like family member 3)
- SLC4A5 (solute carrier family 4 member 5)
- SLC4A10 (solute carrier family 4 member 10)
- SLC4A9 (solute carrier family 4 member 9)

GO term: monoatomic ion homeostasis
Any process involved in the maintenance of an internal steady state of monoatomic ions within an organism or cell. Monatomic ions (also called simple ions) are ions consisting of exactly one atom.
Identifier: GO:0050801
Parent terms: is a chemical homeostasis
Child terms with annotated genes: intracellular monoatomic ion homeostasis (297); monoatomic cation homeostasis (332); monoatomic anion homeostasis (15)
